hnf1b
Homo sapiens, Harmonizome dataset GeneRIF Biological Term Annotations

HNF1 homeobox B. This gene encodes a member of the homeodomain-containing superfamily of transcription factors. The protein binds to DNA as either a homodimer, or a heterodimer with the related protein hepatocyte nuclear factor 1-alpha. The gene has been shown to function in nephron development, and regulates development of the embryonic pancreas. Mutations in this gene result in renal cysts and diabetes syndrome and noninsulin-dependent diabetes mellitus, and expression of this gene is altered in some types of cancer. Multiple transcript variants encoding different isoforms have been found for this gene.[provided by RefSeq, Sep 2009] (NCBI Entrez Gene Database, 6928)

Set type: biological term
Association: gene-biological term associations from literature-supported statements describing functions of genes
Measurement: association by literature curation

Genes (7):
- ATP1A1 (ATPase Na+/K+ transporting subunit alpha 1)
- FXYD2 (FXYD domain containing ion transport regulator 2)
- HNF1A (HNF1 homeobox A)
- HNF1B (HNF1 homeobox B)
- HNF4A (hepatocyte nuclear factor 4 alpha)
- NUDT11 (nudix hydrolase 11)
- SLC22A3 (solute carrier family 22 member 3)
